Organism: Homo sapiens
Source: Probes & Drugs

Targets (14):
- EHMT2 (euchromatic histone lysine methyltransferase 2): biochemical pActivity 5.74
- FBXO3 (F-box protein 3): biochemical pActivity 4.65
- FFP: biochemical pActivity 5.6
- FNTA (farnesyltransferase, CAAX box, subunit alpha): biochemical pActivity 5.03
- FNTB (farnesyltransferase, CAAX box, subunit beta): biochemical pActivity 5.03
- ILV2: biochemical pActivity 6.7
- MCA: biochemical pActivity 4.3
- PGGT1B (protein geranylgeranyltransferase type I subunit beta): biochemical pActivity 4.77
- PKM (pyruvate kinase M1/2): biochemical pActivity 4.64
- RBCK1 (RANBP2-type and C3HC4-type zinc finger containing 1): biochemical pActivity 6.29
- RNF31 (ring finger protein 31): biochemical pActivity 6.29
- RORC (RAR related orphan receptor C): biochemical pActivity 7.35
- SHARPIN (SHANK associated RH domain interactor): biochemical pActivity 6.29
- SUV39H1 (SUV39H1 histone lysine methyltransferase): biochemical pActivity 6.58

Compound: GLIOTOXIN
